# alpha,alpha-trehalose-phosphate synthase (UDP-forming) activity

Organism: Escherichia coli K-12
Source: Gene Ontology annotations
Aspect: molecular function
Evidence codes: IDA direct assay; IEA electronic annotation

Catalysis of the reaction: UDP-glucose + D-glucose-6-phosphate = UDP + alpha,alpha-trehalose-6-phosphate.

Genes annotated directly (1):
- otsA (trehalose-6-phosphate synthase): enables, IDA PMID:11807274; IDA PMID:3131312; IEA

Identifier: GO:0003825
Synonyms: transglucosylase activity; trehalose 6-phosphate synthase activity; trehalose 6-phosphate synthetase activity; trehalose-phosphate synthase activity; trehalose-phosphate synthetase activity; trehalosephosphate-UDP glucosyl transferase activity
Parent terms: is a UDP-glucosyltransferase activity
